Organism: Homo sapiens
Source: HGNC gene groups

Members (5):
PADI2, PADI4, PADI6, PADI1, PADI3

Gene group: Peptidyl arginine deiminases (PADI)
This gene family encodes enzymes that catalyse the following reaction: Protein L-arginine + H(2)O  protein L-citrulline + NH(3). E.C. number 3.5.3.15
Identifier: HGNC group 677
Parent terms: subgroup of Cupredoxin superfamily
